Compound: PD229457
Species: Homo sapiens
Database: Probes & Drugs

Targets (5):
- CYP2C19 (cytochrome P450 family 2 subfamily C member 19): biochemical pActivity 5.05
- CYP2C9 (cytochrome P450 family 2 subfamily C member 9): biochemical pActivity 5.45
- CYP3A4 (cytochrome P450 family 3 subfamily A member 4): biochemical pActivity 5.5
- FTL (ferritin light chain): biochemical pActivity 5.35
- MAPT (microtubule associated protein tau): biochemical pActivity 4.75
